Organism: Homo sapiens
Source: Harmonizome dataset HMDB Metabolites of Enzymes
Set type: metabolite
Association: protein-metabolite associations by manual literature curation
Measurement: association by literature curation

Genes (34):
- CPT1A (carnitine palmitoyltransferase 1A)
- APOC3 (apolipoprotein C3)
- LIPC (lipase C, hepatic type)
- LIPA (lipase A, lysosomal acid type)
- MOGAT1 (monoacylglycerol O-acyltransferase 1)
- PNLIP (pancreatic lipase)
- APOA4 (apolipoprotein A4)
- SLC27A1 (solute carrier family 27 member 1)
- PNLIPRP1 (pancreatic lipase related protein 1)
- DGAT1 (diacylglycerol O-acyltransferase 1)
- CD36 (CD36 molecule (CD36 blood group))
- LPL (lipoprotein lipase)
- APOE (apolipoprotein E)
- APOB (apolipoprotein B)
- LIPG (lipase G, endothelial type)
- CES1 (carboxylesterase 1)
- DGAT2 (diacylglycerol O-acyltransferase 2)
- PNPLA3 (patatin like domain 3, 1-acylglycerol-3-phosphate O-acyltransferase)
- P4HB (prolyl 4-hydroxylase subunit beta)
- APOA5 (apolipoprotein A5)
- LIPF (lipase F, gastric type)
- PNPLA4 (patatin like domain 4, phospholipase and triacylglycerol lipase)
- PLB1 (phospholipase B1)
- MTTP (microsomal triglyceride transfer protein)
- CPT1B (carnitine palmitoyltransferase 1B)
- MGLL (monoglyceride lipase)
- LIPE (lipase E, hormone sensitive type)
- APOA1 (apolipoprotein A1)
- MOGAT3 (monoacylglycerol O-acyltransferase 3)
- CEL (carboxyl ester lipase)
- CETP (cholesteryl ester transfer protein)
- PNLIPRP2 (pancreatic lipase related protein 2 (gene/pseudogene))
- CPT2 (carnitine palmitoyltransferase 2)
- MOGAT2 (monoacylglycerol O-acyltransferase 2)

Set: TG(18:4(6Z,9Z,12Z,15Z)/18:4(6Z,9Z,12Z,15Z)/20:4(8Z,11Z,14Z,17Z))
Link: http://www.hmdb.ca/metabolites/HMDB55502
